Curated gene-disease associations, DisGeNET
Organism: Homo sapiens

Triglyceride storage disease with ichthyosis: ABHD5
Trigonocephaly/metopic ridge: ACTG1
Trilateral Retinoblastoma: RB1
Trimethylaminuria: FMO3
Triose phosphate isomerase deficiency: TPI1
Triosephosphate Isomerase Deficiency: TPI1
Triphalangeal thumb: RPL15, RPS19
Trismus: BCHE
Trisomy: CDKN2A
Trisomy Xq28: MECP2
Tropical Eosinophilic Pneumonia: MYD88
Troyer syndrome: SPART
True Hermaphroditism (disorder): SRY, NR5A1, SOX9
Truncus Arteriosus, Persistent: NKX2-6, PLXND1, SEMA3C
Trypanosomiasis: APOL1
Tuberculosis, Bovine: IL4
Tuberculosis, Pulmonary: CCL2, CD209, ASAP1
Tuberous Sclerosis: TSC2, TSC1, IFNG
Tubular aggregates: DPAGT1, GFPT1
Tufted angioma of skin: GNA14
Tumor Lysis Syndrome: UOX
Tumoral Calcinosis, Normophosphatemic, Familial: SAMD9
Tumors of Adrenal Cortex: TP53, GNAI2, PRKAR1A
Type 1 Duane Retraction Syndrome: MAFB, CHN1, SALL4
Type 1 Papillary Renal Cell Carcinoma: MET
Type I Mucolipidosis: NEU1, MCOLN1
Type II Mucolipidosis: GNPTAB, MCOLN1
Typhlitis: TCN2
Typhoid Fever: HLA-DRB1
Tyrosine Kinase 2 Deficiency: TYK2
Tyrosine Transaminase Deficiency Disease: TAT, FAH, HPD
Tyrosinemia, Type I: FAH, HPD, TAT
Tyrosinemia, Type III: HPD, FAH, TAT
Tyrosinemias: FAH, HPD, TAT
UDPglucose 4-epimerase deficiency disease: GALE, GALK1, GALT
ULLRICH CONGENITAL MUSCULAR DYSTROPHY 2: COL12A1
UNCOMBABLE HAIR SYNDROME 1: PADI3
URIC ACID CONCENTRATION, SERUM, QUANTITATIVE TRAIT LOCUS 1: ABCG2
URIC ACID CONCENTRATION, SERUM, QUANTITATIVE TRAIT LOCUS 4: SLC17A3
UROFACIAL SYNDROME 2: LRIG2
